Organism: Homo sapiens
Source: Harmonizome dataset GO Biological Process Annotations 2025
Set type: biological process
Association: gene-biological process associations from curated gene annotations
Measurement: association by literature curation

Genes (49):
- APOB (apolipoprotein B)
- OSBPL1A (oxysterol binding protein like 1A)
- CH25H (cholesterol 25-hydroxylase)
- IDH1 (isocitrate dehydrogenase (NADP(+)) 1)
- SOAT2 (sterol O-acyltransferase 2)
- ANGPTL3 (angiopoietin like 3)
- APOA5 (apolipoprotein A5)
- UGT1A3 (UDP glucuronosyltransferase family 1 member A3)
- ABCG1 (ATP binding cassette subfamily G member 1)
- SCAP (SREBF chaperone)
- IDH3B (isocitrate dehydrogenase (NAD(+)) 3 non-catalytic subunit beta)
- STARD3 (StAR related lipid transfer domain containing 3)
- SULT2B1 (sulfotransferase family 2B member 1)
- CLN6 (CLN6 transmembrane ER protein)
- APOA4 (apolipoprotein A4)
- IDH3G (isocitrate dehydrogenase (NAD(+)) 3 non-catalytic subunit gamma)
- TSKU (tsukushi, small leucine rich proteoglycan)
- PIP4P1 (phosphatidylinositol-4,5-bisphosphate 4-phosphatase 1)
- SULT1C3 (sulfotransferase family 1C member 3)
- LDLRAP1 (low density lipoprotein receptor adaptor protein 1)
- CYP11A1 (cytochrome P450 family 11 subfamily A member 1)
- SH3D19 (SH3 domain containing 19)
- CLN8 (CLN8 transmembrane ER and ERGIC protein)
- LCAT (lecithin-cholesterol acyltransferase)
- SULT2A1 (sulfotransferase family 2A member 1)
- NSDHL (NAD(P) dependent 3-beta-hydroxysteroid dehydrogenase NSDHL)
- GBA1 (glucosylceramidase beta 1)
- CYP11B1 (cytochrome P450 family 11 subfamily B member 1)
- CES1 (carboxylesterase 1)
- IDH3A (isocitrate dehydrogenase (NAD(+)) 3 catalytic subunit alpha)
- OSBPL5 (oxysterol binding protein like 5)
- IL4 (interleukin 4)
- SOAT1 (sterol O-acyltransferase 1)
- CYP27A1 (cytochrome P450 family 27 subfamily A member 1)
- CETP (cholesteryl ester transfer protein)
- GBA2 (glucosylceramidase beta 2)
- APOE (apolipoprotein E)
- ABCA1 (ATP binding cassette subfamily A member 1)
- APOF (apolipoprotein F)
- APOA1 (apolipoprotein A1)
- ABCA5 (ATP binding cassette subfamily A member 5)
- CYP11B2 (cytochrome P450 family 11 subfamily B member 2)
- SQLE (squalene epoxidase)
- FDX1 (ferredoxin 1)
- PPARD (peroxisome proliferator activated receptor delta)
- APOL2 (apolipoprotein L2)
- NR0B2 (nuclear receptor subfamily 0 group B member 2)
- IDH2 (isocitrate dehydrogenase (NADP(+)) 2)
- UGT1A4 (UDP glucuronosyltransferase family 1 member A4)

Set: secondary alcohol metabolic process
The chemical reactions and pathways involving secondary alcohol. (Gene Ontology, GO_1902652)
Link: http://amigo.geneontology.org/amigo/term/GO:1902652
